TG(22:1(13Z)/20:4(5Z,8Z,11Z,14Z)/24:1(15Z))
Homo sapiens, Harmonizome dataset HMDB Metabolites of Enzymes

Link: http://www.hmdb.ca/metabolites/HMDB51732
Set type: metabolite
Association: protein-metabolite associations by manual literature curation
Measurement: association by literature curation

Genes (34):
- APOA1 (apolipoprotein A1)
- APOA4 (apolipoprotein A4)
- APOA5 (apolipoprotein A5)
- APOB (apolipoprotein B)
- APOC3 (apolipoprotein C3)
- APOE (apolipoprotein E)
- CD36 (CD36 molecule (CD36 blood group))
- CEL (carboxyl ester lipase)
- CES1 (carboxylesterase 1)
- CETP (cholesteryl ester transfer protein)
- CPT1A (carnitine palmitoyltransferase 1A)
- CPT1B (carnitine palmitoyltransferase 1B)
- CPT2 (carnitine palmitoyltransferase 2)
- DGAT1 (diacylglycerol O-acyltransferase 1)
- DGAT2 (diacylglycerol O-acyltransferase 2)
- LIPA (lipase A, lysosomal acid type)
- LIPC (lipase C, hepatic type)
- LIPE (lipase E, hormone sensitive type)
- LIPF (lipase F, gastric type)
- LIPG (lipase G, endothelial type)
- LPL (lipoprotein lipase)
- MGLL (monoglyceride lipase)
- MOGAT1 (monoacylglycerol O-acyltransferase 1)
- MOGAT2 (monoacylglycerol O-acyltransferase 2)
- MOGAT3 (monoacylglycerol O-acyltransferase 3)
- MTTP (microsomal triglyceride transfer protein)
- P4HB (prolyl 4-hydroxylase subunit beta)
- PLB1 (phospholipase B1)
- PNLIP (pancreatic lipase)
- PNLIPRP1 (pancreatic lipase related protein 1)
- PNLIPRP2 (pancreatic lipase related protein 2 (gene/pseudogene))
- PNPLA3 (patatin like domain 3, 1-acylglycerol-3-phosphate O-acyltransferase)
- PNPLA4 (patatin like domain 4, phospholipase and triacylglycerol lipase)
- SLC27A1 (solute carrier family 27 member 1)
